head and neck cancer
Homo sapiens, DISEASES (Jensen lab), experiments channel; confidence from 1 to 5

An organ system cancer that arises in the head or neck region. This region includes the nasal cavity, sinuses, lips, mouth, salivary glands, throat, or larynx.

Identifier: DOID:11934
Synonyms: cancer of head and neck; head/neck neoplasm; head and neck malignant neoplasia; head and neck neoplasm; head and neck tumours; tumor of head and neck
Parent terms: is a organ system cancer; is a Head and Neck Neoplasms
Child terms with annotated genes: head and neck carcinoma (15)

Genes annotated directly: confidence 2, TIGA (5):
- ADH1A (alcohol dehydrogenase 1A (class I), alpha polypeptide)
- ADH1B (alcohol dehydrogenase 1B (class I), beta polypeptide)
- ADH1C (alcohol dehydrogenase 1C (class I), gamma polypeptide)
- ADH6 (alcohol dehydrogenase 6 (class V))
- ADH7 (alcohol dehydrogenase 7 (class IV), mu or sigma polypeptide)

Genes annotated directly: confidence 1, TIGA (15):
HLA-DQA1, HLA-DQA2, HLA-DQB2, HLA-DRB1, OR52E4, OR52E5, OR52E6, OR52E8, OR52N1, OR52N2, OR52N4, OR52N5, OR56B1, TRIM22, TRIM5

Further genes annotated to more specific terms (12):
POU5F1, CCHCR1, TRIM10, TRIM31, POLR1H, PPP1R11, TCF19, RNF39, C6orf15, TRIM40, PSORS1C1, PSORS1C2
